Organism: Schizosaccharomyces pombe
Source: PomBase single-locus phenotype annotations

Genes whose perturbation gives this phenotype (1):
- myp2 (Myo3-like myosin II heavy chain myp2): myp2-G688V (amino_acid_mutation, Not assayed or wild type, microscopy) PMID:26092938

Phenotype: decreased protein localization to actomyosin contractile ring, with protein mislocalized to cytoplasm
A cell phenotype observed in the vegetative growth phase of the life cycle in which the localization of a protein to the actomyosin contractile ring is decreased, and some of the protein is present in the cytoplasm instead.
Identifier: FYPO:0006303
Synonyms: decreased protein localisation to actomyosin contractile ring, with protein mislocalized to cytoplasm; decreased protein localization to actomyosin contractile ring, with protein mislocalized to cytoplasm, during vegetative growth; decreased protein localization to contractile ring, with protein mislocalized to cytoplasm; decreased protein localization to cytokinetic contractile ring, with protein mislocalized to cytoplasm; decreased protein localization to mitotic contractile ring, with protein mislocalized to cytoplasm; reduced protein localization to actomyosin contractile ring, with protein mislocalized to cytoplasm
Parent terms: is a decreased protein localization to actomyosin contractile ring
